Organism: Homo sapiens
Source: Rat Genome Database disease ontology annotations
Evidence codes: IAGP association of genotype and phenotype

Genes annotated directly (1):
- ADRA2A (adrenoceptor alpha 2A): IAGP from ClinVar; IAGP from OMIM; IAGP from ClinVar PMID:25741868

Disease: Familial Partial Lipodystrophy Type 8
An autosomal dominant disorder characterized by abnormal distribution of subcutaneous adipose tissue. Caused by heterozygous mutation in the ADRA2A gene on chromosome 10q25.
Identifier: DOID:9007068
Synonyms: ADRA2A-related condition; FPLD8
Parent terms: is a familial partial lipodystrophy
